positive regulation of tau-protein kinase activity (GO:1902949)
Mus musculus, miEAA, GO Annotations indirect mature

microRNAs (21):
- mmu-miR-466d-5p
- mmu-miR-466l-5p
- mmu-miR-466k
- mmu-miR-15a-5p
- mmu-miR-200b-3p
- mmu-miR-7578
- mmu-miR-541-5p
- mmu-miR-26a-5p
- mmu-miR-882
- mmu-miR-106a-5p
- mmu-miR-135a-5p
- mmu-miR-16-5p
- mmu-miR-9-5p
- mmu-miR-741-3p
- mmu-miR-466i-5p
- mmu-miR-17-5p
- mmu-miR-185-5p
- mmu-miR-20a-5p
- mmu-miR-3473a
- mmu-miR-301b-3p
- mmu-miR-181a-5p
